Organism: Homo sapiens
Source: Harmonizome dataset HMDB Metabolites of Enzymes
Set type: metabolite
Association: protein-metabolite associations by manual literature curation
Measurement: association by literature curation

Genes (77):
- ABCB4 (ATP binding cassette subfamily B member 4)
- APOA5 (apolipoprotein A5)
- ARFGAP1 (ARF GTPase activating protein 1)
- ATP10A (ATPase phospholipid transporting 10A (putative))
- ATP10B (ATPase phospholipid transporting 10B (putative))
- ATP10D (ATPase phospholipid transporting 10D (putative))
- ATP11A (ATPase phospholipid transporting 11A)
- ATP11B (ATPase phospholipid transporting 11B (putative))
- ATP11C (ATPase phospholipid transporting 11C (ATP11C blood group))
- ATP8A1 (ATPase phospholipid transporting 8A1)
- ATP8A2 (ATPase phospholipid transporting 8A2)
- ATP8B1 (ATPase phospholipid transporting 8B1)
- ATP8B2 (ATPase phospholipid transporting 8B2)
- ATP8B3 (ATPase phospholipid transporting 8B3)
- ATP8B4 (ATPase phospholipid transporting 8B4 (putative))
- ATP9A (ATPase phospholipid transporting 9A)
- BDH1 (3-hydroxybutyrate dehydrogenase 1)
- CEPT1 (choline/ethanolamine phosphotransferase 1)
- CHKA (choline kinase alpha)
- CHPT1 (choline phosphotransferase 1)
- CLC (Charcot-Leyden crystal galectin)
- LCAT (lecithin-cholesterol acyltransferase)
- LPCAT1 (lysophosphatidylcholine acyltransferase 1)
- LPCAT2 (lysophosphatidylcholine acyltransferase 2)
- LPCAT3 (lysophosphatidylcholine acyltransferase 3)
- LRAT (lecithin retinol acyltransferase)
- LYPLA1 (lysophospholipase 1)
- LYPLA2 (lysophospholipase 2)
- MOGAT2 (monoacylglycerol O-acyltransferase 2)
- PCTP (phosphatidylcholine transfer protein)
- PCYT1A (phosphate cytidylyltransferase 1A, choline)
- PCYT1B (phosphate cytidylyltransferase 1B, choline)
- PEBP1 (phosphatidylethanolamine binding protein 1)
- PEBP4 (phosphatidylethanolamine binding protein 4)
- PEMT (phosphatidylethanolamine N-methyltransferase)
- PITPNA (phosphatidylinositol transfer protein alpha)
- PITPNB (phosphatidylinositol transfer protein beta)
- PITPNM1 (phosphatidylinositol transfer protein membrane associated 1)
- PITPNM2 (phosphatidylinositol transfer protein membrane associated 2)
- PITPNM3 (PITPNM family member 3)
- PLA2G10 (phospholipase A2 group X)
- PLA2G12A (phospholipase A2 group XIIA)
- PLA2G12B (phospholipase A2 group XIIB)
- PLA2G15 (phospholipase A2 group XV)
- PLA2G1B (phospholipase A2 group IB)
- PLA2G2A (phospholipase A2 group IIA)
- PLA2G2C (phospholipase A2 group IIC)
- PLA2G2D (phospholipase A2 group IID)
- PLA2G2E (phospholipase A2 group IIE)
- PLA2G2F (phospholipase A2 group IIF)
- PLA2G3 (phospholipase A2 group III)
- PLA2G4A (phospholipase A2 group IVA)
- PLA2G4B (phospholipase A2 group IVB)
- PLA2G4C (phospholipase A2 group IVC)
- PLA2G4D (phospholipase A2 group IVD)
- PLA2G4E (phospholipase A2 group IVE)
- PLA2G4F (phospholipase A2 group IVF)
- PLA2G5 (phospholipase A2 group V)
- PLA2G6 (phospholipase A2 group VI)
- PLB1 (phospholipase B1)
- PLCD3 (phospholipase C delta 3)
- PLD1 (phospholipase D1)
- PLD2 (phospholipase D2)
- PLD3 (phospholipase D family member 3)
- PLD4 (phospholipase D family member 4)
- PLD6 (phospholipase D family member 6)
- PLSCR1 (phospholipid scramblase 1)
- PLSCR2 (phospholipid scramblase 2)
- PLSCR3 (phospholipid scramblase 3)
- PLSCR4 (phospholipid scramblase 4)
- PLSCR5 (phospholipid scramblase family member 5)
- PLTP (phospholipid transfer protein)
- PNPLA6 (patatin like domain 6, lysophospholipase)
- PTDSS1 (phosphatidylserine synthase 1)
- SCGB1A1 (secretoglobin family 1A member 1)
- SGMS1 (sphingomyelin synthase 1)
- SGMS2 (sphingomyelin synthase 2)

Gene set: PC(14:1(9Z)/24:1(15Z))
Link: http://www.hmdb.ca/metabolites/HMDB07927
